# PDK1 (pyruvate dehydrogenase kinase 1)

Organism: Homo sapiens
Source: KEA3, Cheng.PPI library
Content: binding partners compiled by Cheng and colleagues

Interacting proteins (14):
PKN1, RPS6KB1, YWHAQ, HDAC1, PDHA1, RALGDS, SGK3, PKN2, USP4, SGK1, DLAT, PDK2, XRCC6, RPTOR
